positive regulation of stem cell proliferation (GO:2000648)
Drosophila melanogaster, FlyEnrichr library GO Biological Process GeneRIF Predicted zscore

Set type: genes predicted for the term from their co-expression with genes already linked to it

Genes (46):
- Su(var)3-9 (Suppressor of variegation 3-9)
- ed (echinoid)
- Wnt5 (Wnt oncogene analog 5)
- N (Notch)
- arm (armadillo)
- wls (wntless)
- XNP (XNP)
- Dlish (Dachs ligand with SH3s)
- ec (echinus)
- trn (tartan)
- 18w (18 wheeler)
- exd (extradenticle)
- tgo (tango)
- Inx3 (Innexin 3)
- gro (groucho)
- Atac2 (Ada2a-containing complex component 2)
- pod1 (pod1 coronin)
- rump (rumpelstiltskin)
- CtBP (C-terminal Binding Protein)
- glo (glorund)
- Cbp80 (cap binding protein 80)
- ci (cubitus interruptus)
- Lam (Lamin)
- ihog (interference hedgehog)
- shg (shotgun)
- mav (maverick)
- Cap-D2 (CAP-D2 condensin subunit)
- Tollo (tollo)
- HDAC1 (Histone deacetylase 1)
- egg (eggless)
- Inx2 (Innexin 2)
- gammaTub23C (gamma-Tubulin at 23C)
- Prp40 (pre-mRNA processing factor 40)
- sinu (sinuous)
- Hel25E (Helicase at 25E)
- ptc (patched)
- Chro (Chromator)
- pzg (putzig)
- pnut (peanut)
- ft (fat)
- fj (four-jointed)
- Acn (Acinus)
- Eogt (EGF-domain O-GlcNAc transferase)
- Lac (Lachesin)
- smo (smoothened)
- Doc2 (Dorsocross2)
